Gene list: Mitotic prometaphase
Species: Homo sapiens
Database: Enrichr library BioPlanet 2019
Set type: genes taking part in a curated pathway
Resource: https://tripod.nih.gov/bioplanet/

Genes (43):
AHCTF1, B9D2, BUB1, CDC20, CENPA, CENPE, CENPF, CKAP5, CLASP1, CLASP2, CLIP1, ERCC6L, INCENP, KIF18A, KIF2A, KIF2B, KIF2C, MAD1L1, MAPRE1, NDE1, NDEL1, NUDC, PAFAH1B1, PLK1, PPP1CC,
RAD21, RANBP2, RANGAP1, RCC2, REC8, RPS27, SGO1, SGO2, SKA1, SKA2, SMC1A, SMC3, SPDL1, STAG1, STAG2, TAOK1, XPO1, ZWINT
